Set: TG(20:4(8Z,11Z,14Z,17Z)/18:2(9Z,12Z)/o-18:0)
Species: Homo sapiens
Database: Harmonizome dataset HMDB Metabolites of Enzymes
Link: http://www.hmdb.ca/metabolites/HMDB55615
Set type: metabolite
Association: protein-metabolite associations by manual literature curation
Measurement: association by literature curation

Genes (34):
- MOGAT3 (monoacylglycerol O-acyltransferase 3)
- LIPA (lipase A, lysosomal acid type)
- LIPE (lipase E, hormone sensitive type)
- P4HB (prolyl 4-hydroxylase subunit beta)
- CD36 (CD36 molecule (CD36 blood group))
- APOE (apolipoprotein E)
- SLC27A1 (solute carrier family 27 member 1)
- PNPLA3 (patatin like domain 3, 1-acylglycerol-3-phosphate O-acyltransferase)
- CPT1A (carnitine palmitoyltransferase 1A)
- CPT2 (carnitine palmitoyltransferase 2)
- CETP (cholesteryl ester transfer protein)
- APOA4 (apolipoprotein A4)
- CEL (carboxyl ester lipase)
- APOA1 (apolipoprotein A1)
- DGAT1 (diacylglycerol O-acyltransferase 1)
- PNLIPRP1 (pancreatic lipase related protein 1)
- APOB (apolipoprotein B)
- CPT1B (carnitine palmitoyltransferase 1B)
- PLB1 (phospholipase B1)
- PNLIP (pancreatic lipase)
- APOA5 (apolipoprotein A5)
- PNPLA4 (patatin like domain 4, phospholipase and triacylglycerol lipase)
- LPL (lipoprotein lipase)
- MOGAT1 (monoacylglycerol O-acyltransferase 1)
- MOGAT2 (monoacylglycerol O-acyltransferase 2)
- MTTP (microsomal triglyceride transfer protein)
- LIPF (lipase F, gastric type)
- LIPG (lipase G, endothelial type)
- LIPC (lipase C, hepatic type)
- APOC3 (apolipoprotein C3)
- MGLL (monoglyceride lipase)
- CES1 (carboxylesterase 1)
- DGAT2 (diacylglycerol O-acyltransferase 2)
- PNLIPRP2 (pancreatic lipase related protein 2 (gene/pseudogene))
